Organism: Homo sapiens
Source: Harmonizome
Chemical-gene interactions curated from literature

## Trifluoroacetic Acid
A monocarboxylic acid that is the trifluoro derivative of acetic acid. (Chemical Entities of Biological Interest Ontology, CHEBI_45892)
Genes: FGF2, NPY1R

## 3-(carbamoylamino)-5-(3-fluorophenyl)-N-(3-piperidyl)thiophene-2-carboxamide
Genes: CHEK1, CHEK2

## 20-hydroxyeicosa-6(Z),15(Z)-dienoic acid
Genes: CYP4Z1

## 9-(8-azabicyclo(3.2.1)oct-3-ylidene)-9H-xanthene-3-carboxylic acid diethylamide
Genes: OPRD1

## 8-epi-prostaglandin F2alpha
A prostanoid that is prostaglandin F2alpha having inverted stereochemistry at the 8-position. (Chemical Entities of Biological Interest Ontology, CHEBI_34505)
Genes: APOE, IL1B, PAFAH2, PTGS2, TBXA2R

## farnesoic acid
A methyl-branched, trienoic fatty acid consisting of dodeca-2,6,10-trienoic acid having three methyl substituents at the 3-, 7- and 11-positions. (Chemical Entities of Biological Interest Ontology, CHEBI_36969)
Genes: AKR1C3

## alpha-fluoromethylhistamine
Genes: CD40, PTPRC

## Oxalic Acid
An alpha,omega-dicarboxylic acid that is ethane substituted by carboxyl groups at positions 1 and 2. (Chemical Entities of Biological Interest Ontology, CHEBI_16995)
Genes: AHR, CAT, HAVCR1, TGFB1, TGFBR1, TGFBR2

## beta-Aminoethyl Isothiourea
Genes: NOS2

## oleanolic acid 3-acetate
Genes: IFNG, TNF

## Thiamine
Genes: SLC19A2, SLC19A3

## protein-bound polysaccharide K, Basidiomycetes
Genes: IFNG, SOD2, TGFB1

## Thiobarbituric Acid Reactive Substances
Genes: NFE2L2, PON1, SOD3, WNT3A

## cyclohexanecarboxylic acid (3-(2,5-dimethylbenzyloxy)-4-(methanesulfonylmethylamino)phenyl)amide
Genes: AKT1, BAD, BCL2

## 8-hydroxy-2-(N-n-propyl-N-(3'-iodo-2'-propenyl)amino)tetralin
Genes: HTR1A

## MSH, 4-Nle-7-Phe-alpha-
Genes: MC4R

## thiosulfinic acids
Genes: BAX, BCL2, BID, CASP3, CASP8, CASP9

## ferric-adenosine triphosphate complex
Genes: CYP2E1

## P(1),P(5)-di(adenosine-5'-)pentaphosphate
Genes: CFTR, NUDT10, NUDT11

## 4,17 beta-dihydroxy-4-androstene-3-one
Genes: STS

## 4-hydroxybutyric acid
A 4-hydroxy monocarboxylic acid that is butyric acid in which one of the hydrogens at position 4 is replaced by a hydroxy group. (Chemical Entities of Biological Interest Ontology, CHEBI_30830)
Genes: GH1

## alpha,alpha-dimethoxytoluene
Genes: AR

## (3,3-dibenzylimidazo(1,2-a)pyridin-2-(3H)-one)
Genes: CHAT

## 3-amino-5-((2-((2-methoxyethyl)amino)-6-(4-(trifluoromethyl)phenyl)pyrimidin-4-yl)oxy)quinoxalin-2(1H)-one
Genes: TRPV1

## 2,4-di-tert-butylphenol
Genes: TRPA1

## Fusidic Acid
A steroid antibiotic that is isolated from the fermentation broth of Fusidium coccineum. (Chemical Entities of Biological Interest Ontology, CHEBI_29013)
Genes: ABCB11, ABCC2

## Calcium Carbonate
A carbonate salt that has formula CO3.Ca. (Chemical Entities of Biological Interest Ontology, CHEBI_3311)
Genes: BGLAP, CAPN1, CASP3, PTH, PTHLH, SPP1

## 2-amino-6-methyldipyrido(1,2-a-3',2'-d)imidazole
Genes: CYP1A2

## cyclohexyl methylphosphonic acid
Genes: BCHE

## homocysteic acid
Genes: SP1, SP3


Collection: CTD Gene-Chemical Interactions
